elastic fiber assembly
Bos taurus, Gene Ontology annotations

Assembly of the extracellular matrix fibers that enables the matrix to recoil after transient stretching.

Identifier: GO:0048251
Synonyms: elastic fibre assembly; elastin fiber assembly; elastin fibre assembly
Parent terms: is a extracellular matrix assembly; is a supramolecular fiber organization
Aspect: biological process
Evidence codes: IBA biological aspect of ancestor; IEA electronic annotation; ISS sequence or structural similarity

Genes annotated directly (2):
- FBLN5 (fibulin 5): involved in, IEA; ISS
- MFAP4 (microfibril associated protein 4): involved in, IBA

Genes annotated directly: involved in, IEA (4):
EFEMP2, EMILIN1, MYH11, TNXB
